# negative regulation of adenosine receptor signaling pathway

Organism: Xenopus tropicalis
Source: Gene Ontology annotations
Aspect: biological process
Evidence codes: IBA biological aspect of ancestor

Any process that stops, prevents, or reduces the frequency, rate or extent of the adenosine receptor signaling pathway. The adenosine receptor pathway is the series of molecular signals generated as a consequence of an adenosine receptor binding to one of its physiological ligands.

Genes annotated directly (2):
- ada.2 (adenosine deaminase, gene 2): involved in, IBA
- ada (adenosine deaminase): involved in, IBA

Identifier: GO:0060169
Synonyms: negative regulation of adenosine receptor signalling pathway
Parent terms: is a negative regulation of G protein-coupled receptor signaling pathway; is a regulation of adenosine receptor signaling pathway
Regulates: negatively regulates G protein-coupled adenosine receptor signaling pathway
